# TFCP2L1 (transcription factor CP2 like 1)

Organism: Homo sapiens
Source: ChEA3 tissue library, endocrine glands
Content: genes co-expressed with the factor in samples of this tissue

Co-expressed genes (299):
LIFR, RP11-795J1.2, PLA2R1, RP11-95P9.1, AC005588.2, ZBTB16, GLUL, AP000857.2, KRT19P2, LRIG1, RP11-528A10.2, AC117947.1, PARM1, SLC26A7, IRS1, FAT4, PHKBP2, NEBL, RAPH1, GARIN6, BMP8A, NFIA, CLN5, MTND1P21, HIPK3,
TRIM2, RP11-129G17.2, WDR72, NR3C2, SASH1, TRMT9B, FKBP5, CCNL2P1, RPS26P21, AKIRIN1P1, DOCK5, FBXO15, CCDC85A, SYNE2, SNRPGP18, RP3-340B19.5, BCL2, OCA2, RP11-1J11.1, TENM4, RP11-1007J8.1, ZBTB20, HINT2P1, AC003989.4, RP11-56H7.2,
MTND4LP9, MYO9A, VPS13D, MYOC, PRTG, SLA, RP11-677M14.6, POLI, ARID1B, SLC20A2, RP11-689E3.2, PWWP3B, RYR2, LRP8, ZNF804B, SMAD4, OR2AO1P, PDLIM3, PFKFB2, ADGRA3, RP11-299A16.1, MED13L, MAGI1, IRS4, LRP1B,
SETBP1, RP11-115P21.1, RP11-208G20.3, PLEKHH1, YBX1P3, RPL12P20, BMPR1A, AC124312.1, EPHA3, ADD3, BMP8B, HECTD4, ARAP2, GALNT17, USP54, ARHGAP31, STOX2, AC006994.1, LIPG, WWOX, SLC4A4, RP11-384A12.1, CYBRD1, BLTP1, TMT1A,
LRP2, CFLAR, CYP51A1P3, SACK1B, ELMO1, KLF9, FCGBP, SOX5, PRSS48, IVD, PKHD1L1, RPL17P3, IP6K3, DOCK1, AHCYL2, ACADL, CIBAR2, CDON, EPB41L5, PREX2, SMAD9, RP4-809F4.1, DNAH7, APBB2, TLN2,
SETX, LPGAT1, TEX47, LRGUK, TBL1Y, STARD13, MPPED2, FER, TNS1, RP11-289A15.1, AMELX, CCSER1, SLC1A1, ISM1, ACE2, DDX10P1, RALGAPA2, SCUBE3, NPNT, SNED1, RP11-712B9.6, CYP4Z2P, SESN3, PELI2, PTPN4,
MTND2P11, RP5-926E3.1, FAM204CP, ADAM32, PTPRQ, SNTN, HMGN1P12, DMXL1, KLF13, LCLAT1, RP11-598O12.1, RP11-731D1.1, ADGRL2, KIAA0825, ATP8A1, FBXL3, PRKX, AC069063.2, PRMT3, RP11-73M18.11, SMAD6, HERC1, TMEM245, PATJ, MON2,
TMTC2, OR2A13P, DEUP1, ABLIM1, IGF1, FGFR2, RP11-629O1.3, SNTB2, SHPRH, OR2A3P, RP11-419L20.2, SZT2, TPO, GSN, RNF144B, RP11-114N19.5, AR, KY, RP3-425C14.6, ZFYVE9, PPP6R3, AKAP13, KDM4B, PRDM11, NFIB,
IPCEF1, AKR1C1, HECTD1, OXCT2, AL137164.1, HLA-DPB2, SPTLC3, TIGD1, AF196972.3, IYD, LTBP2, BIRC6, CPLANE1, SORT1, N4BP2, CTD-2182N23.1, TNRC6B, SSR1P1, AIG1P1, SPARCL1, SBF1, ABCA10, DICER1, ID4, GFPT1,
CTC-470E21.1, ASPG, ACOT11, EFCAB6, RPL13P4, RP11-476C8.2, UBR3, SACK1F, WSCD2, SEMA3D, MAB21L2, GRHL2, TIMP3, CDY4P, PTPN9, CFAP69, RPL21P23, CAPN7, PIAS1, LPCAT2, B4GALNT2, STXBP5L, FOXE1, SH3BGRL2, GAL3ST3,
LIN7A, RP11-351O1.4, CRYBG3, HOOK3, CHD6, RAP1GAP, RFTN1, ACACB, IGSF9B, KMT2C, ARHGAP6, SPG11, ZNF148, N4BP2L2, WDR7, CMAHP, AC024067.1, HERC2, FCF1P4, RP11-124L9.2, TACC2, RP11-812D23.1, OR2A15P, MTR, AC114812.10,
FAM47A, KCTD10P1, RALGAPA1, RABGAP1L, USP34, SMAD2, BMPR1AP1, MATN2, RPS17P13, GGNBP1, MRTFB, PRR15L, RAPGEF2, ITPR1, HDAC1P2, PAX8, RPL17P17, ABTB3, SLC5A8, UTRN, EDN3, PPP1R8P1, ELOA3P, RP11-482L11.1
